Organism: Xenopus laevis
Source: Xenbase phenotype annotations

Genes whose perturbation gives this phenotype (2):
- smarca5.L (SNF2 related chromatin remodeling ATPase 5 L homeolog): morpholino injection PMID:16169710
- smarca5.S (SNF2 related chromatin remodeling ATPase 5 S homeolog): morpholino injection PMID:16169710

Phenotype: abnormal cornea morphology
Any unspecified morphological anomaly of the cornea, such as, for example, abnormal shape or colour.
Identifier: XPO:0103048
Synonyms: abnormal morphology of cornea
